GO term: mesoderm formation
Species: Canis lupus familiaris
Database: Gene Ontology annotations
Description: The process that gives rise to the mesoderm. This process pertains to the initial formation of the structure from unspecified parts.
Identifier: GO:0001707
Parent terms: is a formation of primary germ layer; part of mesoderm morphogenesis
Child terms with annotated genes: mesodermal cell differentiation (7); lateral mesoderm formation (1); intermediate mesoderm formation (1)
Aspect: biological process
Evidence codes: IBA biological aspect of ancestor; IEA electronic annotation

Genes annotated directly (3):
- CRB2 (crumbs cell polarity complex component 2): involved in, IEA
- SNAI1 (snail family transcriptional repressor 1): involved in, IEA
- TBXT (T-box transcription factor T): involved in, IEA; IBA

Genes annotated directly: involved in, IBA; IEA (5):
- EOMES (eomesodermin)
- MESP1 (mesoderm posterior bHLH transcription factor 1)
- MESP2 (mesoderm posterior bHLH transcription factor 2)
- MSGN1 (mesogenin 1)
- TBX19 (T-box transcription factor 19)

Further genes annotated to more specific terms (7):
- KDM6B (lysine demethylase 6B)
- TAF10 (TATA-box binding protein associated factor 10)
- BMP4 (bone morphogenetic protein 4)
- ITGA2 (integrin subunit alpha 2)
- ITGA8 (integrin subunit alpha 8)
- SIX2 (SIX homeobox 2)
- ITGA3 (integrin subunit alpha 3)
